2022-09-08 00:00:00
Homo sapiens, miEAA, miRTarBase mature

microRNAs (42):
- hsa-miR-608
- hsa-miR-4463
- hsa-miR-6881-3p
- hsa-miR-186-5p
- hsa-miR-3670
- hsa-miR-141-3p
- hsa-miR-4745-3p
- hsa-miR-4755-3p
- hsa-miR-5194
- hsa-miR-3133
- hsa-miR-6834-5p
- hsa-miR-448
- hsa-miR-1226-5p
- hsa-miR-6780a-3p
- hsa-miR-4707-3p
- hsa-miR-939-5p
- hsa-miR-4651
- hsa-miR-153-3p
- hsa-miR-6738-5p
- hsa-miR-423-5p
- hsa-miR-4448
- hsa-miR-200a-3p
- hsa-miR-6090
- hsa-miR-1343-5p
- hsa-miR-708-3p
- hsa-miR-1538
- hsa-miR-6782-5p
- hsa-miR-3680-3p
- hsa-miR-5680
- hsa-miR-7111-3p
- hsa-miR-3184-5p
- hsa-miR-324-5p
- hsa-miR-4677-3p
- hsa-miR-663b
- hsa-miR-1914-3p
- hsa-miR-151a-3p
- hsa-miR-4258
- hsa-miR-6856-5p
- hsa-miR-6758-5p
- hsa-miR-6734-5p
- hsa-miR-4499
- hsa-miR-3976
